# regulation of insulin receptor signaling pathway (GO:0046626)

Organism: Caenorhabditis elegans
Source: WormEnrichr library GO Biological Process AutoRIF
Set type: genes linked to the term through PubMed papers that mention both

Genes (152):
aak-2, aakb-1, aakg-1, aakg-4, aakg-5, age-1, ahr-1, akt-1, akt-2, apy-1, asm-3, atf-6, B0280.11, bec-1, ceh-10, ceh-23, cku-70, cmk-1, cul-4, cyp-35B1, daf-10, daf-11, daf-12, daf-14, daf-16,
daf-18, daf-2, daf-28, daf-3, daf-36, daf-5, daf-7, daf-8, daf-9, dao-3, dao-4, dao-5, dao-6, dbd-2, ddb-1, ddl-1, ddl-2, dhs-16, din-1, dpy-21, drl-1, eak-3, eat-2, egl-15, egl-17,
egl-27, egl-3, egl-4, egl-9, eor-1, ets-4, exp-2, fat-6, fat-7, ftn-1, gcy-33, gcy-35, glb-1, gld-1, glod-4, gpa-3, gsk-3, gsp-4, gst-10, gst-20, hen-1, hif-1, hlh-30, hpl-2, hsd-1,
hsf-1, hsp-16.2, hsp-90, ida-1, ins-1, ins-17, ins-18, ins-23, ins-4, ins-6, ins-7, ist-1, itr-1, K07C5.2, kin-29, kri-1, let-363, let-756, lig-4, lin-12, lin-14, lin-40, lin-45, lys-7, mef-2,
mev-1, mpk-1, mut-16, mxl-3, nhr-1, nhr-49, nhr-69, nhr-8, nhx-2, npr-1, ocr-2, odr-2, odr-3, odr-7, osm-9, pash-1, pdfr-1, pdk-1, pept-1, pha-4, pkc-1, pmk-1, prmt-1, rheb-1, rsks-1,
set-4, sgk-1, shc-1, sir-2.1, skn-1, sod-3, spp-1, sra-11, srh-234, srr-4, ssu-1, tatn-1, thn-2, tir-1, tph-1, ttx-3, unc-2, unc-31, unc-43, unc-49, unc-64, utx-1, vab-1, vhl-1, vit-2,
wdr-23, wwp-1
